Gene list: activation of MAPKK activity (GO:0000186)
Species: Drosophila melanogaster
Database: FlyEnrichr library GO Biological Process GeneRIF
Set type: genes linked to the term through PubMed papers that mention both

Genes (19):
192347 Ask1 bsk dpp Dsor1 hop jub Mmp1 mrn p38b p53 pzg ras Ras85D RhoGEF2 Stat92E Vha44 wg yki
